bleb assembly
Drosophila melanogaster, Gene Ontology annotations

The assembly of a bleb, a cell extension caused by localized decoupling of the cytoskeleton from the plasma membrane and characterized by rapid formation, rounded shape, and scarcity of organelles within the protrusion. Plasma membrane blebbing occurs during apoptosis and other cellular processes, including cell locomotion, cell division, and as a result of physical or chemical stresses.

Identifier: GO:0032060
Synonyms: cell blebbing; plasma membrane bleb assembly; plasma membrane blebbing
Parent terms: is a plasma membrane bounded cell projection assembly
Aspect: biological process
Evidence codes: IEA electronic annotation

Genes annotated directly (1):
- Pi3K92E (Phosphatidylinositol 3-kinase 92E): involved in, IEA
